autosomal dominant intellectual developmental disorder 45
Danio rerio, Alliance of Genome Resources disease annotations

An autosomal dominant intellectual developmental disorder that has material basis in heterozygous mutation in the CIC gene on chromosome 19q13.

Identifier: DOID:0080236
Synonyms: autosomal dominant mental retardation 45; CIC-RELATED CONDITION; INTELLECTUAL DISABILITY, AUTOSOMAL DOMINANT 45; MRD45
Parent terms: is a autosomal dominant intellectual developmental disorder
Evidence codes: IEA electronic annotation

Associated genes (2):
- cica (capicua transcriptional repressor a): implicated via orthology, IEA based on CIC (Hsa)
- cicb (capicua transcriptional repressor b): implicated via orthology, IEA based on CIC (Hsa)
